# Nijmegen breakage syndrome

Organism: Homo sapiens
Source: Enrichr library Rare Diseases GeneRIF Gene Lists
Set type: genes associated with a disease
Resource: https://www.ncbi.nlm.nih.gov/gene/about-generif

Genes (84):
- AKT1 (AKT serine/threonine kinase 1)
- ARID5B (AT-rich interaction domain 5B)
- ATF2 (activating transcription factor 2)
- ATF3 (activating transcription factor 3)
- ATM (ATM serine/threonine kinase)
- ATMIN (ATM interactor)
- ATR (ATR checkpoint kinase)
- BRCA1 (BRCA1 DNA repair associated)
- BRCA2 (BRCA2 DNA repair associated)
- CCND1 (cyclin D1)
- CD40LG (CD40 ligand)
- CDK2 (cyclin dependent kinase 2)
- CHEK1 (checkpoint kinase 1)
- CHEK2 (checkpoint kinase 2)
- DCLRE1C (DNA cross-link repair 1C)
- DDX11 (DEAD/H-box helicase 11)
- DNMT1 (DNA methyltransferase 1)
- E2F1 (E2F transcription factor 1)
- ERCC2 (ERCC excision repair 2, TFIIH core complex helicase subunit)
- ERCC5 (ERCC excision repair 5, endonuclease)
- FANCD2 (FA complementation group D2)
- FAS (Fas cell surface death receptor)
- FOXM1 (forkhead box M1)
- GSTP1 (glutathione S-transferase pi 1)
- GSTT1 (glutathione S-transferase theta 1)
- H2AX (H2A.X variant histone)
- H2BC3 (H2B clustered histone 3)
- HCAR1 (hydroxycarboxylic acid receptor 1)
- HIF1A (hypoxia inducible factor 1 subunit alpha)
- HRAS (HRas proto-oncogene, GTPase)
- HSP90AA1 (heat shock protein 90 alpha family class A member 1)
- HSPA14 (heat shock protein family A (Hsp70) member 14)
- HSPA4 (heat shock protein family A (Hsp70) member 4)
- IFI16 (interferon gamma inducible protein 16)
- IGF1R (insulin like growth factor 1 receptor)
- IKZF1 (IKAROS family zinc finger 1)
- KPNA2 (karyopherin subunit alpha 2)
- LIG4 (DNA ligase 4)
- MAPKAP1 (MAPK associated protein 1)
- MDC1 (mediator of DNA damage checkpoint 1)
- MDM2 (MDM2 proto-oncogene)
- MDM4 (MDM4 regulator of p53)
- MRE11 (MRE11 double strand break repair nuclease)
- MTHFR (methylenetetrahydrofolate reductase)
- MTOR (mechanistic target of rapamycin kinase)
- MYC (MYC proto-oncogene, bHLH transcription factor)
- NBN (nibrin)
- NHEJ1 (non-homologous end joining factor 1)
- NQO1 (NAD(P)H quinone dehydrogenase 1)
- OGT (O-linked N-acetylglucosamine (GlcNAc) transferase)
- PDGFRB (platelet derived growth factor receptor beta)
- PIK3CA (phosphatidylinositol-4,5-bisphosphate 3-kinase catalytic subunit alpha)
- PLK1 (polo like kinase 1)
- PRKDC (protein kinase, DNA-activated, catalytic subunit)
- PRKN (parkin RBR E3 ubiquitin protein ligase)
- PTEN (phosphatase and tensin homolog)
- RAD50 (RAD50 double strand break repair protein)
- RAD51 (RAD51 recombinase)
- RBBP8 (RB binding protein 8, endonuclease)
- RBL2 (RB transcriptional corepressor like 2)
- REXO2 (RNA exonuclease 2)
- RICTOR (RPTOR independent companion of MTOR complex 2)
- RNF168 (ring finger protein 168)
- RNF20 (ring finger protein 20)
- RNF8 (ring finger protein 8)
- RPA1 (replication protein A1)
- SIL1 (SIL1 nucleotide exchange factor)
- SIRT1 (sirtuin 1)
- SKP2 (S-phase kinase associated protein 2)
- SMC1A (structural maintenance of chromosomes 1A)
- SMC3 (structural maintenance of chromosomes 3)
- SNAI1 (snail family transcriptional repressor 1)
- TCOF1 (treacle ribosome biogenesis factor 1)
- TERT (telomerase reverse transcriptase)
- TOPBP1 (DNA topoisomerase II binding protein 1)
- TP53 (tumor protein p53)
- TP53BP1 (tumor protein p53 binding protein 1)
- TRIM28 (tripartite motif containing 28)
- USP28 (ubiquitin specific peptidase 28)
- WRN (WRN RecQ like helicase)
- XPC (XPC complex subunit, DNA damage recognition and repair factor)
- XRCC1 (X-ray repair cross complementing 1)
- XRCC2 (X-ray repair cross complementing 2)
- XRCC3 (X-ray repair cross complementing 3)
